microRNA set: GO0016740 transferase activity
Species: Rattus norvegicus
Database: miEAA, miRWalk GO mature

microRNAs (1):
- rno-miR-290
